Organism: Xenopus tropicalis
Source: Gene Ontology annotations
Aspect: molecular function
Evidence codes: ISS sequence or structural similarity

Genes annotated directly (1):
- slc25a24 (solute carrier family 25 member 24): enables, ISS

Further genes annotated to more specific terms (11):
- slc25a16 (solute carrier family 25 member 16)
- slc25a17 (solute carrier family 25 member 17)
- slc25a19 (solute carrier family 25 (mitochondrial thiamine pyrophosphate carrier), member 19)
- slc25a23 (solute carrier family 25 member 23)
- slc25a25 (solute carrier family 25 member 25)
- slc25a4 (solute carrier family 25 member 4)
- slc25a42 (solute carrier family 25 member 42)
- slc25a43 (solute carrier family 25 member 43)
- slc25a5 (solute carrier family 25 member 5)
- slc25a53 (solute carrier family 25 member 53)
- slc35b2 (solute carrier family 35 member B2)

GO term: adenine nucleotide transmembrane transporter activity
Enables the transfer of adenine nucleotides (AMP, ADP, and ATP) from one side of a membrane to the other.
Identifier: GO:0000295
Parent terms: is a purine nucleotide transmembrane transporter activity
Child terms with annotated genes: ATP transmembrane transporter activity (10); ADP transmembrane transporter activity (5); 3'-phosphoadenosine 5'-phosphosulfate transmembrane transporter activity (1); NAD transmembrane transporter activity (2); AMP transmembrane transporter activity (2)
